Organism: Caenorhabditis elegans
Source: WormEnrichr library Coexpression Predicted GO Biological Process 2018
Set type: genes predicted for the term from their co-expression with genes already linked to it

Genes (200):
frm-1, che-3, kin-36, gtl-1, ipp-5, avr-14, mef-2, mig-6, kin-20, saeg-1, pat-12, twk-8, tmc-1, bar-1, jph-1, cca-1, tnt-4, tpa-1, che-10, nlg-1, ceh-18, abts-3, ncr-1, F43B10.1, gon-2,
unc-53, zfh-2, twk-18, snf-3, mlk-1, gcy-28, nkb-1, zoo-1, hif-1, pxf-1, unc-22, wah-1, lin-59, ccch-1, unc-49, unc-16, svh-2, unc-68, pkc-1, ptr-23, unc-44, aex-3, kin-29, pac-1, unc-82,
tank-1, F54D1.6, Y42A5A.1, cfi-1, fkh-9, cal-5, pkc-2, nac-3, eat-17, gid-2, hda-4, unc-83, unc-43, ist-1, unc-96, tsp-15, unc-9, soc-2, sma-9, camt-1, tax-6, unc-80, kin-2, gbb-1, asd-2,
emb-9, snf-12, blmp-1, mrp-1, vha-5, let-756, vha-14, tag-343, unc-15, gap-1, mca-2, mca-3, shn-1, ptb-1, eps-8, K02F3.2, tni-4, him-4, gsa-1, let-805, tat-2, plc-1, crtc-1, dys-1, ccb-1,
spsb-1, feh-1, clip-1, itr-1, kin-1, ras-1, deb-1, epg-5, unc-103, dyc-1, uig-1, tln-1, lin-14, pgp-14, gcy-12, lrp-1, dlk-1, sem-4, myo-1, rig-6, bli-3, egl-10, hlb-1, acy-1, sup-37,
unc-36, hlh-30, prdh-1, set-30, vab-10, frm-3, pat-2, lev-11, egl-19, egl-13, egl-8, dig-1, trak-1, fbl-1, alp-1, cpna-1, myo-3, plx-1, gck-3, kcc-1, alh-8, unc-112, gon-1, vha-12, unc-73,
ace-2, tnt-3, mup-2, mvk-1, dhhc-2, fut-8, unc-52, ctsa-2, apl-1, rpm-1, par-1, trpp-8, catp-1, unc-45, bicd-1, egl-15, slo-1, rbc-1, nhr-3, anc-1, gbf-1, rfip-1, gar-3, tom-1, lat-2,
let-23, unc-70, F35H10.10, nhr-31, vab-19, mlc-1, tub-2, kcc-2, snf-11, ZC190.4, unc-13, unc-54, nep-2, let-2, nhl-1, tni-1, madf-9, acy-3, csnk-1, unc-89, unc-41, nkb-3, scpl-1, unc-105, klu-1

Gene list: myosin filament assembly (GO:0031034)
